PMC8567035-CTM2-11-e578-s001.xlsx-transcription misregulation-RUNX1 RUNX1
Homo sapiens, Enrichr library Rummagene transcription factors

Study: PMC8567035
Set type: gene sets mined from supplementary tables of open-access papers
Resource: https://rummagene.com/

Genes (181):
JMJD1C, PAX8, RUNX2, PDGFA, H3C14, DEFA5, PLAU, H3C13, MEIS1, CEBPA, RELA, POLK, FLT3, NGFR, HMGA2, GZMH, FOXO1, SS18, BIRC2, PTCRA, SSX4, MDM2, ID2, ELANE, TLX1,
ZBTB16, MAF, TFE3, EYA1, CCNA1, MEF2C, MMP3, LYL1, NUPR1, CD86, CCNT1, EWSR1, CCNA2, HOXA10, MLLT3, WNT16, IGFBP3, DOT1L, TAF15, IGF1, ITGB7, FUT8, CCNT2, TCF3, DUSP6,
BAX, SPI1, HOXA11, NR4A3, PPARG, ETV1, DDB2, SSX3, WT1, PTK2, RXRG, BAIAP3, SSX4B, GZMB, HDAC2, GADD45A, HPGD, ETV5, SSX7, FCGR1BP, IL3, IGF1R, AFF1, ARNT2, DDX5,
KMT2A, RXRA, MLF1, IL6, H3C15, BIRC3, CD14, SSX6P, HDAC1, IL1R2, ETV6, ELK4, PLAT, PML, NFKBIZ, ETV4, LDB1, CDKN1B, PROM1, NCOR1, BMP2K, SSX8P, RXRB, HOXA9, CEBPB,
NFKB1, FLI1, BCL6, DDIT3, FUS, MET, CSF1R, ATM, SSX2B, MYCN, HHEX, GADD45B, CEBPE, SLC45A3, TGFBR2, BCL2L1, CSF2, SSX5, TLX3, LMO2, SSX2, CD40, ASPSCR1, RUNX1T1, NTRK1,
SIX1, BCL2A1, CDKN1A, TP53, ZBTB17, BAK1, CCND2, COMMD3-BMI1, SIN3A, SMAD1, ITGAM, H3-5, SP1, SSX1, MPO, MITF, FCGR1A, PRCC, FEV, PAX5, KDM6A, CDKN2C, PAX7, BCL11B, MAX,
SUPT3H, REL, FLT1, NSD2, TRAF1, GRIA3, JUP, ATF1, RARA, CDK14, SIX4, PBX1, SSX9P, ZEB1, H3C2, MLLT1, PAX3, KLF3, SPINT1, PER2, GADD45G, BMI1, CDK9, IL2RB, TMPRSS2,
MMP9, PBX3, H3-3A, MEN1, TSPAN7, ERG
